fibrochondrogenesis 1
Rattus norvegicus, Rat Genome Database disease ontology annotations

A fibrochondrogenesis that is characterized by a flat midface with a small nose and anteverted nares, significant shortening of all limb segments but relatively normal hands and feet, and a small bell-shaped thorax with a protuberant abdomen and that has material basis in compound heterozygous mutation in the COL11A1 gene on chromosome 1p21.

Identifier: DOID:0080672
Synonyms: FBCG1
Parent terms: is a autosomal recessive disease; is a fibrochondrogenesis
Evidence codes: ISO sequence orthology

Genes annotated directly (1):
- Col11a1 (collagen type XI alpha 1 chain): ISO from OMIM; ISO from ClinVar PMID:17576681
